Organism: Homo sapiens
Source: DGIdb

Targets (12):
- FLT3 (fms related receptor tyrosine kinase 3): inhibitor; GuideToPharmacology
- KIT (KIT proto-oncogene, receptor tyrosine kinase): inhibitor; GuideToPharmacology
- FGFR1 (fibroblast growth factor receptor 1): inhibitor; GuideToPharmacology
- FLT4 (fms related receptor tyrosine kinase 4): inhibitor; GuideToPharmacology
- MST1R (macrophage stimulating 1 receptor): inhibitor; GuideToPharmacology
- PDGFRB (platelet derived growth factor receptor beta): inhibitor; GuideToPharmacology
- KDR (kinase insert domain receptor): inhibitor; GuideToPharmacology
- MET (MET proto-oncogene, receptor tyrosine kinase): inhibitor; GuideToPharmacology
- FLT1 (fms related receptor tyrosine kinase 1): inhibitor; GuideToPharmacology
- TEK (TEK receptor tyrosine kinase): inhibitor; GuideToPharmacology
- PDGFRA (platelet derived growth factor receptor alpha): inhibitor; GuideToPharmacology
- AXL (AXL receptor tyrosine kinase): inhibitor; GuideToPharmacology

Compound: COMPOUND 8I [PMID: 22765894]
